Organism: Homo sapiens
Source: Harmonizome dataset Pathway Commons Protein-Protein Interactions
Set type: interacting protein
Association: protein-protein associations from low-throughput or high-throughput protein-protein interaction data
Measurement: association by data aggregation

Genes (20):
RAC2, RAC3, UBC, RHOV, RHOD, RHOA, RHOBTB2, CDC42, RHOBTB1, RHOF, RHOT1, RHOC, RHOB, RHOJ, RHOG, RHOQ, RHOU, RHOT2, HTT, RHOH

Set: ARHGAP25
Rho GTPase activating protein 25. ARHGAPs, such as ARHGAP25, encode negative regulators of Rho GTPases (see ARHA; MIM 165390), which are implicated in actin remodeling, cell polarity, and cell migration (Katoh and Katoh, 2004 [PubMed 15254788]).[supplied by OMIM, Mar 2008] (NCBI Entrez Gene Database, 9938)
Link: http://www.ncbi.nlm.nih.gov/gene/9938
